regulation of intracellular pH
Rattus norvegicus, Gene Ontology annotations

Any process that modulates the internal pH of a cell, corresponding to a change in hydrogen ion concentration.

Identifier: GO:0051453
Synonyms: cell pH regulation; cellular hydrogen ion homeostasis; cellular pH regulation; pH regulation in cell; proton homeostasis; regulation of cell pH
Parent terms: is a regulation of pH; is a intracellular monoatomic cation homeostasis; is a regulation of biological quality
Child terms with annotated genes: intracellular pH reduction (46); intracellular pH elevation (9)
Aspect: biological process
Evidence codes: IBA biological aspect of ancestor; IDA direct assay; IEA electronic annotation; IMP mutant phenotype; ISO sequence orthology; ISS sequence or structural similarity

Genes annotated directly (24):
- Adcy10 (adenylate cyclase 10): involved in, IBA; IEA; ISO
- Atp1a4 (ATPase Na+/K+ transporting subunit alpha 4): involved in, IDA PMID:12112599; ISS; ISO
- Ca2 (carbonic anhydrase 2): involved in, IDA PMID:9665810; ISS; IBA; IEA; 1 more
- Chp1 (calcineurin-like EF-hand protein 1): involved in, ISS; ISO
- Gpr39 (G protein-coupled receptor 39): acts upstream of or within, ISO | involved in, IBA
- Hvcn1 (hydrogen voltage-gated channel 1): involved in, IMP PMID:24935944; IEA; ISO
- Mapk1 (mitogen activated protein kinase 1): acts upstream of or within, ISO
- Mapk3 (mitogen activated protein kinase 3): acts upstream of or within, ISO
- Rogdi (rogdi atypical leucine zipper): involved in, IEA; ISO
- Slc26a6 (solute carrier family 26 member 6): involved in, IEA; ISO
- Slc4a10 (solute carrier family 4 member 10): acts upstream of or within, ISO | involved in, IBA
- Slc4a2 (solute carrier family 4 member 2): involved in, IMP PMID:16440368; IBA
- Slc4a3 (solute carrier family 4 member 3): acts upstream of or within, ISO | involved in, IBA
- Slc4a4 (solute carrier family 4 member 4): acts upstream of, ISO | involved in, IBA; ISO
- Slc4a7 (solute carrier family 4 member 7): involved in, IBA; ISO
- Slc4a8 (solute carrier family 4 member 8): acts upstream of or within, ISO | involved in, IDA PMID:8189393; IBA
- Slc9a1 (solute carrier family 9 member A1): involved in, IMP PMID:22387884; ISS; IBA; IEA; 1 more
- Slc9a2 (solute carrier family 9 member A2): involved in, IBA; ISO
- Slc9a3 (solute carrier family 9 member A3): involved in, IMP PMID:23990222; IBA; ISO
- Slc9a5 (solute carrier family 9 member A5): involved in, ISS; IBA; IEA; ISO
- Slc9a6 (solute carrier family 9 member A6): involved in, IBA; ISO
- Slc9a8 (solute carrier family 9 member A8): acts upstream of or within, ISO | involved in, IDA PMID:22088432; IBA; ISO
- Slc9a9 (solute carrier family 9 member A9): involved in, ISS; IBA; IEA; ISO
- Tp53 (tumor protein p53): involved in, IMP PMID:16688778

Genes annotated directly: involved in, IBA (8):
Slc9c1, Atp6ap1l, Slc4a1, Slc9a4, Slc4a5, Slc9c2, Atp6ap1, Slc4a9

Genes annotated directly: involved in, ISO (5):
Atp5f1b, Clcnkb, Lacc1, Slc9b1, Tm9sf4

Further genes annotated to more specific terms (49):
- Aqp11 (aquaporin 11)
- Atp6ap2 (ATPase H+ transporting accessory protein 2)
- Atp6v0a1 (ATPase H+ transporting V0 subunit a1)
- Atp6v0a4 (ATPase H+ transporting V0 subunit a4)
- Atp6v0d2 (ATPase H+ transporting V0 subunit D2)
- Atp6v1b1 (ATPase H+ transporting V1 subunit B1)
- Atp6v1b2 (ATPase H+ transporting V1 subunit B2)
- Avp (arginine vasopressin)
- Avpr1a (arginine vasopressin receptor 1A)
- Avpr1b (arginine vasopressin receptor 1B)
- Bacc1 (BPTF associated chromatin complex component 1)
- Ca7 (carbonic anhydrase 7)
- Cftr (CF transmembrane conductance regulator)
- Clic4 (CLIC family member 4)
- Cln3 (CLN3 lysosomal/endosomal transmembrane protein, battenin)
- Cln5 (CLN5 lysosomal BMP synthase)
- Cln6 (CLN6, transmembrane ER protein)
- Creg1 (cellular repressor of E1A-stimulated genes 1)
- Faslg (Fas ligand)
- Gphra (golgi pH regulator A)
- Grn (granulin precursor)
- Lamp1 (lysosome associated membrane protein 1)
- Lamp2 (lysosome associated membrane protein 2)
- Oca2 (OCA2 melanosomal transmembrane protein)
- Ppt1 (palmitoyl-protein thioesterase 1)
- Rab20 (RAB20, member RAS oncogene family)
- Rab38 (RAB38, member RAS oncogene family)
- Rab39a (RAB39A, member RAS oncogene family)
- Rab7a (RAB7A, member RAS oncogene family)
- Rnasek (ribonuclease K)
- Slamf8 (SLAM family member 8)
- Slc11a1 (solute carrier family 11 member 1)
- Slc12a5 (solute carrier family 12 member 5)
- Slc26a3 (solute carrier family 26 member 3)
- Slc45a2 (solute carrier family 45, member 2)
- Slc7a11 (solute carrier family 7 member 11)
- Slc9a7 (solute carrier family 9 member A7)
- Snapin (SNAP-associated protein)
- Tcirg1 (T-cell immune regulator 1, ATPase H+ transporting V0 subunit A3)
- Tmem106b (transmembrane protein 106B)
- Tmem175 (transmembrane protein 175)
- Tmem87a (transmembrane protein 87A)
- Tmem9 (transmembrane protein 9)
- Tpcn2 (two pore segment channel 2)
- Ttpa (alpha tocopherol transfer protein)
- Ube3a (ubiquitin protein ligase E3A)
- Vma12 (vacuolar ATPase assembly factor VMA12)
- Vma21 (vacuolar ATPase assembly factor VMA21)
- Vma22 (vacuolar ATPase assembly factor VMA22)
